Organism: Candidozyma auris
Source: Gene Ontology annotations
Aspect: biological process
Evidence codes: IEA electronic annotation

Genes annotated directly (1):
- SLY41 (Sly41p): acts upstream of or within, IEA

GO term: phosphoenolpyruvate transmembrane import into Golgi lumen
The directed movement of phosphoenolpyruvate into the Golgi lumen across the Golgi membrane.
Identifier: GO:1990536
Parent terms: is a phosphoenolpyruvate transmembrane transport
